ATHB-7 (homeobox 7) (part 3 of 3)
Arabidopsis thaliana, UniBind robust binding sites

Method: ChIP-seq peaks with a well-placed motif match, within 1000 bases of a transcription start site

Genes with a site, most supported first, continued:
AT3G17717, AT3G17740, AT3G17750, AT3G03585, AT3G03595, AT3G17900, AT3G17920, AT3G17940, AT3G17950, XPL1, MPK9, AT3G03605, AT3G18060, AT3G18170, UMAMIT4, AT3G18310, AT3G03725, AT3G03735, AT3G18580, ENODL5, NUC-L2, AT3G18620, AT3G03745, MKS1, PUB29,
AT3G03755, AT3G03765, AT3G18775, MIR418, AT3G18900, AT3G18930, AT3G18950, AT3G19000, AT3G19002, AT3G19010, AT3G19030, RBP47B, PREP1, PARC6, AT3G03815, AT3G19300, AT3G19310, AT3G19360, AT3G19400, PUT5, AT3G19560, VPS9A, AT3G19950, FYPP3, AT3G19990,
AT3G03935, ATHXK4, CYP705A19, AT3G20150, PUM5, AT3G20300, ERF7, AT3G20460, PAP18, UBP14, JMJD5, NEK5, CYP705A33, ZML1, ACA9, PGR7, AT3G21330, AT3G21340, MED6, DXPS1, AT3G21540, UGT84A2, AT3G21610, AT3G21620, AT3G21680,
AT3G21690, SGP2, AT3G21755, AT3G04155, AT3G04165, AT3G04175, UGT71B8, AT3G21805, PEX22, CYCP2;1, BBX31, AT3G22104, AT3G22260, AT3G22430, AT3G22436, AT3G22440, AT3G22550, AT3G22600, AT3G22620, AT3G22750, AT3G22810, CLL1, AT3G22920, ARFC1, PKP-ALPHA,
RLP36, IAA2, AT3G23080, ETR2, LCR42, AT3G04405, AT3G23175, AT3G23190, AT3G23255, AT3G23310, AT3G23320, AT3G23325, MIR853, FAO3, PHO1, AT3G04475, AT3G04495, AT3G04505, AT3G04515, AT3G23620, AT3G04565, AT3G04575, RTFL13, DVL21, AT3G23910,
GFAT, AT3G24093, AT3G24100, AT3G24150, PMP, GR1, AT3G24180, AMT1;3, AT3G24450, AT3G04705, AT3G24530, TRM34, AT3G04795, AT3G24670, AT3G24760, AT3G04815, AT3G24840, AT3G25400, AT3G25410, GLYR1, ABCG21, AT3G25640, AT3G25716, AT3G25870, AT3G26000,
AT3G26100, AT3G04975, AT3G04985, CYP86C2, AT3G26147, CYP71B19, CYP71B23, CYP71B34, AT3G26340, AT3G26440, AT3G26450, AT3G26460, AT3G05015, AT3G26470, AT3G26512, AT3G26550, AT3G26560, AT3G26590, ARO4, AT3G26700, AT3G26750, AT3G26910, ARP2, AT3G27040, GTE8,
AT3G27270, G6PD5, AT3G27350, AT3G27520, AT3G05275, AT3G27880, AT3G27910, CSLC04, AT3G28193, AT3G28310, AT3G28850, AT3G05605, AT3G28950, AT3G29033, NAC3, CM1, AT3G29330, P1R3, AFP3, MYB121, JAZ11, AT3G43710, AT3G43890, AT3G44100, AT3G44190,
AT3G06755, AT3G44280, AT3G06765, AT3G06775, CEF, AT3G44370, AT3G44510, AT3G44590, AT3G44850, scpl48, AT3G45040, AT3G45050, AT3G45190, MLO3, AT3G45330, AT3G45540, AT3G45577, AT3G07175, AT3G45580, AT3G07205, TET3, AT3G45638, MPK3, AT3G45645, AT3G07245,
AT3G45710, AT3G45840, AT3G45900, AT3G45910, EXLA1, AT3G07315, HTB9, HTB11, RPS15AD, HRS1, AT3G46110, AT3G46170, AT3G07365, HSP17.4, HERK1, UXS5, PUB13, SOS5, TIM9, AT3G46630, PCL1, AT3G46700, CRR2, AT3G46890, AT3G46960,
PHT4;3, AT3G46990, AT3G07625, AT3G47000, PLC9, CDF3, AT3G07775, AT3G47540, AT3G47560, AT3G47570, MYB94, TCP14, ABCA7, PUB39, HA4, GTR1, CNGC16, AT3G48020, AT3G48070, APC8, DEL1, AT3G48187, CEP3, AT3G48540, AT3G48600,
AT3G07995, AT3G08005, AT3G48770, SPT1, AT3G48800, AT3G48810, MAPR3, AT3G49210, DMS3, AT3G49307, CID10, AT3G49400, AT3G49410, LSU1, RLP44, AT3G49820, AT3G49880, AT3G49890, AT3G50190, AT3G50230, AT3G50280, AT3G50290, AT3G08115, CRK, AT3G08125,
AT3G08130, AT3G50665, MIR8167c, CML41, AT3G50780, AT3G50845, AT3G50850, AT3G50860, LPPepsilon1, PLP3a, LTI30, AT3G51010, MUR1, AT3G51171, AT3G51230, F3H, AT3G51350, AT3G51360, IQD20, AT3G51390, TMT3, AT3G51500, AT3G51510, AT3G08205, AT3G51700,
AT3G51710, EM1, HMGB1, AT3G51890, CAM9, AT3G08240, AT3G52120, SEX4, PUB22, AT3G52520, AT3G52526, UBQ1, ZPR3, VSR1, KIPK, AT3G52920, FBA8, CYP76G1, STV1, SRPK4, AT3G53100, LOS4, AT3G53250, CYP71B30P, NF-YB10,
AT3G53342, RIP3, AT3G53360, AT3G53400, ABCG37, RS2Z32, UXS1, TRM19, AT3G53640, AT3G53650, Fes1B, AT3G53810, AT3G53860, AT3G53870, AT3G53950, AT3G53960, AtIPCS1, AT3G54040, HCEF1, AT3G54366, SAC3C, AT3G08390, AT3G08395, AT3G54440, SETH3,
AT3G54740, AT3G54750, AT3G08420, AT3G54790, AT3G54800, PUB14, pPLAIIIbeta, AT3G55020, AT3G55070, EXO70H1, HEXO1, MKP1, RPL23AB, AT3G08470, AT3G55310, AT3G55390, AT3G55410, AT3G55470, AT3G55570, AT3G08545, AT3G55600, eIF6A, AT3G08585, AT3G55735, PROT2,
U5.1*, AT3G55890, AT3G56160, CAN, AT3G56270, AT3G56290, AT3G56300, AT3G56350, AT3G56360, AT3G56390, WRKY70, AT3G56408, AT3G56410, HIT3, AT3G56590, UMAMIT10, AREB3, AT3G56891, AT3G56900, AT3G08805, SIP2;1, PIP5K4, AT3G57030, AT3G57060, AT3G57062,
AT3G57070, AT3G57072, NRPE5, BIGYIN, NAP57, AT3G57157, BG1, AT3G57280, NAGK, AT3G57570, AT3G57590, AT3G57680, AT3G57780, SCE1, AT3G57930, AT3G57940, AT3G58060, AT3G58560, GAUT15, AT3G09185, PIL6, AT3G59080, AT3G59210, UTR6, AT3G59580,
AT3G59650, AT3G59680, AT3G09245, AT3G59730, SAC9, AT3G59780, AT3G59850, AT3G59870, AT3G59880, AT3G59940, AT3G09275, MAP2B, AT3G60050, AT3G60060, CSY5, CKB3, UCC3, AT3G60290, AT3G60380, AT3G60415, AT3G09395, AT3G60450, AT3G60480, AT3G60490, AT3G09415,
AT3G60540, AT3G60560, AT3G60680, AT3G60770, AT3G60780, AT3G09495, FLA10, AT3G60910, AT3G60920, AT3G60980, CYP76C7, NTMC2T4, AT3G61300, SK21, AT3G61480, AT3G61545, AT3G61550, HWS, AT3G09675, AT3G09685, AGP20, AT3G61680, AT3G61690, AT3G09695, AT3G61700,
AT3G61750, AT3G61755, AT3G61820, AT3G61825, AT3G61840, NGA2, AT3G61980, AT3G62120, LCD, AT3G09755, AT3G62200, AT3G62240, AT3G62245, UBQ5, AT3G62280, AT3G62285, ARFA1E, AT3G62310, AT3G62320, AT3G62380, AT3G62470, AT3G62540, AT3G62550, AT3G62570, ATERDJ3B,
MYB11, GATL7, AT3G09855, AT3G09865, AT3G62735, BGLU7, AT3G63006, EDL3, AT3G63070, RTFL14, AT3G63090, AT3G63093, AT3G63095, AT3G63210, ATMRK1, AT3G63390, AT3G63400, AT3G63445, CCD1, MEE44, EDA34, AT4G00163, AT4G00200, AT4G03535, AT4G03545,
AT4G03585, AT4G03595, AT4G00651, AT4G03685, BSK3, AT4G00752, APRR8, AT4G00780, AT4G00893, AT4G00895, AT4G00940, AT4G00955, CNGC13, AT4G03855, AT4G01140, AT4G01150, AT4G01330, BPS3, MPK4, AT4G01460, NTM1, AT4G01650, ABC1, AT4G01670, AT4G03955,
AT4G01760, ABCB3, AT4G01920, GPAT3, STP7, AT4G02055, PRL, GATL6, AT4G04065, SUS3, AT4G02360, AT4G02370, AT4G02425, SR34b, AT4G02480, AT4G02530, U5.7, AT4G04195, NET1C, UBQ14, AT4G04335, AT4G04355, ABP1, BSM, AOP1,
Tic20-IV, SYP123, AT4G04505, AT4G03340, AT4G04535, DFL2, AT4G03410, AT4G03460, TPC1, AT4G03820, AT4G04200, AT4G04340, APR1, ATPC1, CPK21, CPK23, AT4G04790, MSRB3, AT4G04995, GSL1, AT4G04990, AT4G05045, U49.1, AT4G05055, FUR1,
AT4G05590, AT4G06676, AT4G07390, VFB3, AT4G07408, AT4G07950, AT4G05285, AT4G08039, ACS11, AT4G05365, AT4G05375, AT4G05385, ORP1C, AT4G08210, AT4G08250, APRL6, AT4G08960, NDPK1, AT4G09420, AT4G09520, AT4G09560, AT4G09580, AT4G09760, AT4G05760, CNX7,
AT4G10130, AT4G10140, AT4G10370, AT4G10430, AT4G10470, AT4G10550, AT4G10630, AT4G10910, AT4G11000, AT4G11020, TBL23, AT4G11190, AT4G11211, BTI2, AT4G11350, AT4G11355, RHA1B, OSM34, AT4G11790, AT4G11810, CCS52A2, PGRL1B, AT4G12010, WRKY19, AT4G05940,
AT4G12065, AT4G12070, AT4G12090, AT4G12270, CYP706A7, Hop3, AT4G12405, TPPF, AT4G12450, UPL5, ENODL19, AT4G12890, AT4G13050, AT4G13100, AT4G13170, NYC1, AT4G06090, AT4G06095, AT4G13540, UNE16, AT4G13710, J20, GR-RBP2, RALFL31, AT4G13955,
AT4G13990, AT4G14000, AT4G14050, AT4G14160, PDS3, RHF1A, AT4G14290, AT4G14300, AT4G14310, AT4G14315, AT4G14342, AT4G14345, IAA14, AT4G06205, AT4G14746, AT4G06280, AT4G14820, HSP1, AT4G14900, AT4G14930, KMS1, TUA6, MAPR4, AT4G15070, CCT2,
BAM5, ABCG42, AT4G06295, BBX30, CYP702A3, AT4G15390, RTL1, UGT84A1, MO1, AT4G15765, AT4G16070, RR2, AT4G16150, AT4G06390, AT4G16380, AT4G16442, AT4G16450, AT4G16490, AT4G16630, U1.11p, AT4G16748, AT4G16770, HB-2, VRN2, AT4G16850,
AT4G16970, AT4G16980, AT4G17100, AT4G06675, RABB1a, MAP70-5, TIP2;2, AT4G17350, HAT1, AT4G17520, AT4G17680, AT4G17790, AT4G06755, AT4G17860, AT4G18030, AT4G18180, AT4G18340, AT4G06775, AT4G18372, AT4G18375, AT4G18395, RABA1e, AT4G06825, DSEL, CIPK12,
BIN2, AT4G06850, OFP5, AT4G06855, AT4G18900, NIP1;2, AT4G19200, ABCE2, AT4G19220, CYP707A1, AT4G06895, AT4G19440, ARA7, AT4G06920, AT4G19950, AT4G06935, GALS3, LSD1, AT4G20460, AT4G20470, AT4G20735, AT4G20770, CML42, AT4G20820, AT4G20835,
AT4G20840, AT4G20860, AT4G20880, AT4G20970, DOF4.5, AT4G21140, HAP6, GA2OX8, RP1, ATK1, PSBQA, AT4G07010, NDB3, AT4G21570, AT4G21580, AT4G21620, TOM1, PRXR1, AT4G21970, APG8A, AT4G22000, AT4G22120, EBS, AT4G22190, KT2/3,
AT4G22212, AT4G22350, AT4G22360, AT4G22470, LPPbeta, AT4G22610, CYP706A2, MBD1, AT4G22820, AT4G22870, LDOX, PGR5-LIKE A, AT4G22960, EP1, AT4G07115, AT4G23390, PIP1;5, AT4G07135, U1.12p, SGT1A, DIR6, AT4G07175, AT4G23740, CRF2, AT4G23780,
TBL24, LACS4, AT4G23860, AT4G23970, AT4G24050, AT4G07230, AT4G07235, AT4G07240, AT4G24110, SHD, ACBP3, AT4G24231, AT4G24290, AT4G07260, AT4G24370, AT4G24380, AT4G24730, AT4G25070, AT4G25170, AT4G25315, AT4G07375, AT4G25410, AT4G07385, CBF2, LAF1,
DTX35, AT4G25690, AT4G25830, AT4G25835, GPP1, AT4G25845, ORP4B, AT4G07465, AT4G25870, NFU3, PSD3, CIL, CK1, WIP1, AT4G26542, CBL3, AT4G26660, MAP65-2, AT4G26770, AT4G26820, AT4G26860, AT4G26870, AT4G07715, AT-HF, AT4G26910,
ACO2, AT4G27090, AT4G27100, HTA2, AT4G27280, AT4G27290, AT4G27300, AT4G27480, RRP41L, PRA1.H, TPS4, AT4G27700, CYP709B3, CRF4, MYB41, AT4G28260, AT4G28310, AT4G28340, AT4G28350, ENODL3, AT4G28370, AT4G28570, NPGR2, ABCB23, IAA11,
AT4G28690, TRM20, AT4G28770, ROP9, AIM1, AT4G29037, RPT2a, AT4G08055, HXK1, AT4G29310, DER1, ACHT2, AT4G08195, AT4G29690, AT4G30000, AT4G30010, AT4G30090, AT4G30097, AT4G30100, CDEF1, AT4G30150, RUXF, AT4G30260, AT4G30320, CNGC17,
AT4G30370, AT4G30380, AT4G30460, GGP3, AT4G08305, AT4G30650, AT4G30660, AT4G30670, QWRF8, AT4G30760, AT4G30780, HHP2, UBP24, AT4G30900, WRKY32, AT4G30940, AT4G08385, AT4G30993, AT4G31070, AT4G31075, AT4G31080, AT4G31240, AT4G31248, AT4G31340, AT4G31450,
CYP83B1, AT4G31520, AT4G31530, RPS6, AT4G08525, AT4G31740, AT4G31810, AT4G31860, GPX7, RR10, AT4G31930, AT4G08595, AT4G32105, AT4G32250, PDE334, IAA29, AT4G32285, AT4G32290, APX6, AT4G32330, AT4G32370, SHS1, AT4G32460, AT4G32470, AT4G32475,
AT4G32560, AT4G32680, GLB3, nPAP, AT4G32870, ATH1, GLDP1, AT4G33080, APM1, AT4G33100, AT4G33120, AT4G33145, AT4G33160, PME44, AT4G33490, AT4G08805, AT4G33640, DRP3A, AT4G33700, AT4G33730, AT4G33735, AT4G33770, AT4G33900, AT4G33910, AT4G33920,
AT4G34070, AT4G34071, UGT73B3, UGT73B2, AT4G34139, UGT73B1, AT4G34140, AT4G08955, AT4G34220, AT4G34380, XLG2, RRTF1, CHB3, SSR16, AT4G34690, AT4G34695, CIB22, AT4G34800, SLP2, AT4G35025, AT4G35030, AT4G35070, AT4G09075, AT4G09085, AT4G09125,
LOG5, GLUR2, AT4G09145, TMT2, AT4G35380, AT4G35410, NTRB, AT4G35485, DAW1, NTL9, RKD5, CST, AT4G35660, AT4G35720, GB2, AT4G35870, AT4G35880, AT4G36140, AT4G36150, AT4G36230, AT4G36700, AT4G09365, HVA22K, AT4G09375, GBF1,
APP1, AT4G36790, RCE1, GGPS1, HOS3-1, AT4G09415, AT4G09445, AT4G36980, HSF4, AT4G37022, AT4G37130, MES9, AT4G37225, AT4G37230, AT4G37235, AT4G37250, AT4G09495, AT4G37290, CYP81H1, AT4G37432, AT4G37435, AGP18, AT4G37510, AT4G37530, HLS1,
AT4G09575, AT4G09605, AT4G37690, AT4G37700, SQE3, AT4G37895, AT4G09675, mtHsc70-1, AT4G38030, AT4G38040, AT4G38260, GAUT3, EXLA2, AT4G38401, AT4G38405, AT4G38410, AT4G38520, PLC1, ROC1, AT4G38930, BBX19, AT4G39020, AT4G39130, AT4G39170, CAD9,
CESA2, PLS, AT4G39404, AT4G39630, GGT1, AGT2, AT4G39700, AT4G09915, AT4G39930, AKN2, AT4G09975, AT4G39970, DHS1, AT4G40050, AT4G09995, AGP3, AT5G00735, AT5G00740, AT5G01170, AT5G01200, SQD2, AT5G01225, AT5G00745, LAX1, AT5G01300,
AT5G00760, mSFC1, TBL3, AT5G01365, AT5G01380, AT5G01542, LECRKA4.1, LECRKA4.3, AT5G01570, AT5G01700, AT5G01760, AT5G01780, SAUR21, AT5G01850, AT5G01910, STN8, AT5G02090, FHL, AT5G02220, AT5G02330, MT2B, AT5G02385, ALG10, AT5G02435, AT5G02440,
Hsp70-2, HSC70-1, AT5G03010, AT5G03140, FLA11, AT5G03250, LOG6, AT5G03285, IDH-V, AT5G03310, AT5G03380, AT5G03390, AT5G03420, AT5G03435, AT5G03480, AT5G03490, AT5G03500, ATMDAR2, SBE2.2, AT5G00935, AT5G03850, AT5G03870, AT5G04000, AT5G04020, AT5G04045,
BHLH101, SYTC, AT5G04250, WCRKC2, NAMT1, SIM, AT5G04475, AT5G04480, AT5G04520, MTM2, AT5G00975, AT5G00980, AT5G04670, AT5G04680, AT5G04980, AT5G05140, CEV1, AT5G05180, AT5G05220, AT5G05230, AT5G05250, AT5G05300, AT5G05310, PYL5, AT5G05530,
SDN2, AT5G05790, AT5G05795, ATL43, PIRL1, UGT76C2, UGT76C1, MYB33, AT5G06220, TBL9, emb2735, AT5G06270, AT5G06330, NUDX27, AT5G06350, AT5G06400, AT5G06490, AT5G06520, AT5G06660, AT5G06685, AT5G06740, LEA4-5, AT5G06770, AT5G06790, AT5G06865,
PGIP2, AT5G07080, EMS1, AT5G07322, AT5G07330, AT5G07360, IPK2a, RBOHA, AT5G07400, GDH2, PEI1, AT5G07545, AT5G07580, AT5G07620, AT5G01425, GUS2, AT5G07910, DGK1, AT5G07970, AT5G08010, BIM1, SOB5, AT5G01505, AT5G01515, AT5G08180,
AT5G08250, scpl35, AT5G01545, HEMC, YLS8, AT5G08300, TCP11, AGAL2, FTRA2, AT5G08440, AT5G08505, AT5G08510, AT5G08560, AT5G08565, AT5G08650, AT5G08660, AT5G09300, VPS9B, EICBP.B, TOC64-V, EXL4, AT5G09460, AT5G09630, SCPL19, AT5G09760,
AT5G09880, EMB2107, AT5G09910, MEF7, AT5G09960, PROPEP5, AT5G10010, AT5G10040, AT5G10050, AT5G01655, AT5G10110, AT5G10150, MIPS3, AT5G10190, ANNAT7, AT5G10235, EMB3010, AT5G10370, AT5G10420, AT5G10435, GRF6, KAC1, AT5G10625, AT5G10730, AT5G10740,
AT5G10745, UBP22, AT5G01835, CM2, AT5G10880, AT5G11020, U6.11p, SPS2F, AT5G11130, VAMP713, UAP56b, AT5G01865, GLR2.5, AT5G11225, AT5G11230, MYB3R-4, EMF1, AT5G11560, AT5G11565, AT5G11600, AT5G11610, AT5G11650, AT5G11720, AT5G11730, NDL2,
KEA6, AT5G11810, HSP17.6A, AT5G12040, MSL10, AT5G12400, TPR16, NF-YA1, AT5G12850, MYB46, AT5G12950, AT5G13070, AT5G13090, AT5G13100, AT5G01955, AT5G13140, EXO70C1, PBS1, SAG29, AT5G01975, AT5G13210, AT5G02085, PBS3, AT5G13500, GUN5,
PDAT, ZIF1, AT5G13890, AT5G13900, AT5G13920, TT4, AT5G02125, AT5G13940, AT5G14020, AT5G14030, AT5G14210, HEMG2, AT5G14330, AT5G14350, AT5G14360, AGP6, AT5G14390, AT5G14440, AT5G14450, AT5G14500, AT5G14515, DRM2, AT5G02265, AT5G02275, SK13,
AT5G14730, AT5G14850, AT5G14860, AT5G14920, AT5G15040, AT5G15190, AT5G02405, DRM1, AT5G15400, LNG1, AT5G15581, SP1L4, AT5G15640, AT5G15700, AT5G15710, AT5G15740, AT5G15745, AT5G15815, AT5G15820, AT5G02485, AT5G16010, GEX3, AT5G02515, AT5G16120, AT5G16240,
AT5G16410, AT5G16420, RGP5, RAD4, AT5G16680, ORC3, TOZ, ITPK1, MYB9, AT5G02595, SYP21, BPA1, AT5G16920, AT5G17070, AT5G17280, AUG7, AT5G17630, WOX12, AT5G17840, AT5G02805, AT5G17900, VDD, AT5G18005, NCBP, APRL7,
AT5G18230, AT5G18245, AT5G18255, AT5G18260, AT5G02885, SIP1;2, NAC088, AT5G18340, AT5G18430, NUFIP, AT5G18510, Cand7, CHR17, AT5G18630, AT5G18640, SPL7, AT5G18910, AT5G18920, AT5G02925, AT5G02935, AT5G18940, AT5G18950, FRS12, BPM1, MPK16,
AT5G19050, LUL3, AT5G02985, AT5G03005, AT5G03035, APL1, AT5G19230, AT5G19240, KAPP, AT5G19420, AT5G19430, AT5G19490, AT5G19500, AT5G19590, AT5G03085, AT5G19700, AT5G19760, TUA3, RAP2.11, AT5G19800, AT5G19850, AT5G19875, AT5G19900, AT5G20030, AT5G20050,
AT5G20060, NUDX19, SPS1F, TIP1, AT5G03175, AL5, AT5G20600, AT5G20610, TBL16, AT5G03295, AT5G21090, AT5G21105, AT5G21222, AT5G21280, TPR7, CAF1b, AT5G22270, ELM1, AT5G22355, VAMP714, QQT1, AT5G03395, AT5G22390, AT5G22440, AT5G22550,
WRKY38, AT5G03465, AT5G22608, emb1211, AT5G22730, alpha-ADR, AT5G22785, AT5G22780, AT5G03535, AT5G22850, MYB37, CDF1, AAE17, AT5G03585, NIC2, AT5G23350, AT5G23390, AT5G03615, HMGB6, AT5G23460, AT5G23490, AT5G23510, AT5G23540, AT5G23550, SGS3,
AT5G23590, AT5G23600, AT5G23665, LCB2, AT5G23750, AT5G23820, TUB8, AT5G23950, AT5G03685, AT5G24080, SQP2, AT5G24210, AT5G24260, ABIL3, AT5G24318, AT5G24320, AT5G24355, IRE1-1, EMB2024, AT5G24430, AT5G24570, AT5G24575, AT5G03785, BIN4, AT5G24640,
AT5G24650, LSU2, AT5G24690, AT5G24710, AT5G24735, AT5G24760, VSP2, VSP1, MIR169b, AT5G24879, AT5G24880, GDU5, COL4, AT5G24940, AT5G25070, AT5G25080, CYP71B12, AT5G25170, KNAT3, AT5G04015, AT5G25510, AT5G25520, AT5G25560, AT5G04065, AT5G04075,
AT5G25756, AT5G25757, PEX4, AT5G04125, GATA12, AT5G25930, AT5G04185, AT5G25940, AT5G26146, MIR156f, AT5G04205, AT5G04215, AT5G26330, MYB86, AT5G26600, DPD1, AGL93, AGL53, AT5G27093, EMB976, AT5G27410, AT5G27440, MK, PNC2, DEG14,
MIR164c, AT5G27820, TOPP8, AT5G27860, AT5G04615, AT5G27950, AT5G27980, AT5G27990, AT5G28220, AT5G28300, AT5G28442, AT5G28610, AT5G28830, PHL1, GolS10, AT5G33280, PAP26, AT5G35200, PAA1, FIM5, AT5G35730, AT5G05275, AT5G05295, HK2, HCF109,
scpl1, AT5G36907, AT5G36920, AT5G37470, AT5G05495, EMB1467, AT5G37540, AT5G37550, AT5G37590, AT5G05585, AT5G38040, PMI15, AT5G38155, AT5G38160, AT5G38240, AT5G05755, TSBtype2, AT5G38780, AT5G05855, bZIP43, AT5G39010, AT5G39020, AHP3, AT5G39380, AT5G39520,
AT5G39580, AT5G39670, AT5G40140, AT5G40150, AT5G40153, RLP54, AT5G40180, AT5G40190, DEG9, AT5G40270, CRK42, U6acat, AT5G40400, AT5G40470, AT5G40590, AT5G40595, AT5G40660, AT5G40670, AT5G40700, AT5G40710, AGP24, G6PD6, LHT1, CLC-A, TOM20-4,
MIR5659, AT5G40945, RPL27, AT5G41020, AT5G41030, AT5G41100, AT5G41170, AT5G41401, AT5G41605, AT5G41612, AT5G41640, AT5G41650, AT5G41780, AT5G41800, AT5G41890, MIR166e, AT5G41908, MED10A, AT5G41920, AT5G42000, BIP2, DL1, Mfl1, PER64, VAR1,
AT5G42360, CML37, SDG25, AT5G42410, AT5G42440, AT5G42500, AT5G42570, CYP71A16, AT5G42660, U2AF35B, AT5G42825, AT5G42840, AT5G42860, COR27, THO5, AT5G06425, AT5G42940, RD21B, DCI1, ckl8, c-NAD-MDH2, PHT1;1, ETFBETA, AT5G43535, AT5G06525,
AT5G06535, BHLH92, AT5G43720, AT5G43725, AT5G43730, AT5G43770, APS4, AT5G43830, HSFA6A, TRM21, CESA4, ABCI21, FLA13, RLT2, AT5G44230, AT5G44250, AT5G06565, RING1A, AT5G44283, AT5G44286, AT5G44320, AT5G44330, AT5G44410, AT5G44440, AT5G44470,
DUR, AT5G06595, AT5G06615, AT5G44590, PP2-A8, AT5G45095, AT5G45290, BMY2, AT5G45530, MOB1-like, AT5G45690, AT5G45700, AT5G06745, AT5G45730, AT5G45790, MEE62, CIPK20, APG7, AT5G45990, AT5G46040, AT5G46070, APE2, AT5G46190, AT5G46260, AT5G46295,
AT5G46297, RWA1, KCO2, ABCB7, AT5G46580, AT5G46595, AT5G46620, AT5G46630, UBP21, AT5G06880, MIR160c, AT5G46850, HB-7, AT5G47000, AT5G47030, LCR6, AT5G47390, AT5G47480, AT5G47490, AT5G47700, AT5G47710, FRA1, MIR5665, OBE2, AT5G48200,
ACAT2, ADG1, GLR1.3, AT5G48420, AT5G48620, AT5G48657, AT5G48660, AT5G07285, CB5-D, AT5G48970, AT5G48980, AT5G49140, GEX2, AT5G49152, AT5G49200, AT5G49210, AT5G49440, AT5G49525, AT5G49540, BLOS2, PNG1, AT5G49645, XK-2, AT5G49760, AT5G49950,
AFB5, AT5G50000, AT5G50170, AT5G50230, PIMT2, CEP1, AT5G50360, AT5G50361, HVA22E, AT5G50780, AT5G50900, AT5G51105, AT5G51220, EMF2, ACD5, AT5G51390, EXL3, AT5G51560, YLS7, PBS2, AT5G07825, AT5G51840, AT5G51910, PP2-A14, MBD13,
MSBP1, CYP96A4, AT5G52390, AT5G52420, AT5G52480, AT5G52490, AT5G52550, USP, AT5G52660, AT5G52670, AT5G53020, AT5G53110, SPDS3, CNGC1, UBC10, AT5G53310, AT5G53340, CLPX, AT5G07985, PMEPCRF, AT5G53420, AT5G53440, ORG1, AT5G07995, AT5G53480,
AT5G53487, AT5G53570, AT5G53620, AT5G53710, AT5G53720, AT5G08045, PSKR2, AT5G54130, AT5G54240, MRE11, AT5G54540, AT5G08215, Fh5, G18F, THI1, AT5G54865, PDC2, AT5G54970, AT5G55132, AT5G55135, FLA1, AT5G55770, OLI2, NAS2, UBC30,
ARP8, AT5G56190, PRA1.G2, AT5G56260, ATCRT1, AT5G56350, AT5G56460, AT5G56520, AT5G08585, MKK6, AT5G56590, PFK7, AT5G56670, SYNC1, AT5G56710, c-NAD-MDH3, HAG2, AT5G56745, MT1B, AT5G56800, AT5G56880, AT5G08675, AT5G56960, AT5G57010, ckl12,
AT5G57080, AT5G57100, AT5G57210, AT5G57410, AT5G57510, AT5G08725, CIPK21, AT5G08745, AT5G08755, AT5G57670, AT5G57720, XBAT32, AT5G57750, AT5G57760, MIR8167e, AT5G57830, ADCL, AT5G57860, LRL3, AT5G58020, AT5G58200, AT5G58375, AT5G58410, EOL2, FOLK,
AT5G08850, AT5G08855, AT5G08860, RANBP1, AT5G58595, PSY1, ROC7, AT5G58720, DDB2, cPT4, cPT5, AT5G58790, AT5G58800, LAC16, AT5G58920, CRCK1, COPT3, AT5G08895, UXS3, LTP4, AT5G59395, AT5G59400, AT5G59410, ORP3C, AT5G59480,
RTFL5, AT5G08935, AT5G59840, AT5G08940, ADF3, ULI3, AT5G60160, AT5G60170, TMO6, RIP5, AT5G60215, TET4, AT5G60370, AT5G60460, AT5G60615, GPAT9, AT5G08960, AT5G60630, REV, AT5G60710, ABCG28, AT5G60750, AT5G60800, AT5G60840, AT5G08975,
RPA70D, EXO70E2, AT5G61190, AT5G61240, AT5G61260, AT5G61330, TOC1, MYB28, ACHT5, AT5G61450, AT5G61520, AT5G61530, AT5G61540, AT5G09015, AT5G61550, AT5G61560, AT5G61570, AT5G09020, AT5G61670, IPK2BETA, PPAN, CNX1, BFT, IQD23, MIR399c,
GT18, AT5G62290, AT5G62300, IRE, AT5G09055, AT5G62350, AT5G62360, AT5G62420, MYB96, AT5G62570, AT5G62610, AT5G62620, AT5G09085, AT5G62660, AT5G62900, AT5G63180, AT5G63190, AT5G63260, AT5G63270, AT5G63280, AT5G63440, FACT, FLS3, FLS4, CDKE;1,
AT5G63830, RSW3, UVR8, AT5G63905, AT5G63930, AT5G63940, CHR24, AT5G63960, AT5G63990, TBL14, AT5G64120, AT5G64170, AT5G64180, AT5G64190, AT5G64230, MC3, AT5G64460, TBL12, AT5G64572, HAM1, C/VIF2, AT5G64640, AT5G09255, WRKY51, PROPEP3,
AT5G65040, AT5G09295, MAF5, TPPJ, AT5G65180, GCL1, AT5G65290, AT5G09335, HB25, AT5G09385, AT5G65480, AT5G65575, AT5G65580, AT5G65600, AT5G65613, AT5G65615, AT5G65620, AT5G09455, NFS1, ACS5, AT5G09515, AT5G66310, GATA5, PLP3b, LPPepsilon2,
AT5G66530, AT5G66535, AT5G66550, AT5G66560, AT5G66567, AT5G66568, PSBO1, AT5G66590, AT5G09665, AT5G09695, AT5G66755, SDH1-1, AT5G66815, AT5G09735, AT5G66817, AT5G66860, AT5G66910, AT5G67000, ABA1, AT5G67130, AT5G67140, AT5G09825, AT5G09835, AT5G67200, IRX15-L,
AT5G67245, AT5G09875, AT5G09895, AT5G67390, AT5G67510, APK4, AT5G67610, U2.8
